Organism: Homo sapiens
Source: Enrichr library Rare Diseases GeneRIF ARCHS4 Predictions
Set type: genes associated with a disease
Resource: https://www.ncbi.nlm.nih.gov/gene/about-generif

Genes (200):
TGS1, CHI3L1, PRMT2, RAB5C, GRINA, ARSA, GRAMD1A, KDM6B, SPI1, COL6A1, PHC2, MSC, OSCAR, SOD2, H3-3A, LLNLR-271C9.1, MMP14, MAN2B1, IER3, CD276, TSPAN4, CRMP1, PIM3, TMEM158, SLC11A1,
VIM, MAGED4B, TNF, PRAF2, PPP1R18, GRN, TNIP1, BASP1, SLIT2, NFKB1, IRAK2, CXCL8, ZYX, SPHK1, ADGRB1, AP5Z1, VAV1, LANCL2, CRTC1, LRP10, SLAMF7, TNFRSF1A, OGFR, NDUFA3, EXOSC4,
COL6A2, CHPF2, DHX58, COL6A3, PFKFB3, ATAT1, PPP4C, RIN3, LMF2, SOCS3, TUBB2B, CSF3, TREM1, SERPINB2, IL18BP, EHD1, ITGAX, CCRL2, ATOSB, ADM, CXCL3, SDF4, TREML3P, OSM, AMPD3,
PLPPR2, GMIP, MYO9B, LOXL3, FFAR3, APOBR, ADORA2A, LILRB3, NREP, MAGED1, RTL8C, TREML4, SLC15A3, ZC3H12A, NINJ1, GNB2, ICAM1, KLHDC8A, RELB, TIMP2, GNAI2, TRAF1, PNMA1, METRNL, VEGFA,
TTYH3, NAA38, ATP6V0C, RP11-613F7.1, PEX14, TSPO, DENND5A, CHST7, FGR, PTPRO, CFL1, NIPAL4, BCL3, HCK, HELZ2, MRC2, FAM20C, PCOLCE, ACOD1, TNFRSF1B, HLA-E, TUBA1A, MAGED4, HCAR3, PML,
CEBPB, TFE3, FTH1, C5AR1, COPE, OASL, NUCB1, CLCF1, PLEKHO1, MMP19, PCDHGC3, PTX3, TUBB3, LILRB2, TNFAIP2, RAB7B, SLC39A13, TNIP3, DRAP1, PIK3R5, SPOCD1, ARL8A, SRC, SBNO2, VASP,
SLC43A2, TNFSF9, GPR132, NCF1, AQP9, IL1B, LAIR2, GPR68, IFNGR2, SPSB1, COTL1, PLD3, PCDHGB7, DCTN3, PLK3, IL1A, IL1RN, SHKBP1, FCRL6, PLAUR, PSAP, STX11, MCRIP1, EPHB2, CDH2,
PILRA, RHOG, ATP6AP1, CKAP4, SIRPA, ADAM8, GAA, UBALD2, IL27, TICAM1, RAB11B, GPR84, PDLIM7, SLC2A6, ADGRE2, RPL29P11, KCNN4, TOM1, IL6, HCAR2, OBP2A, CD274, RNF19B, NFKB2, IL10

Set: Cryptogenic Organizing Pneumonia
